Organism: Homo sapiens
Source: miEAA, miRWalk GO mature

microRNAs (13):
hsa-miR-346 hsa-miR-26b-5p hsa-miR-615-3p hsa-miR-222-3p hsa-miR-218-5p hsa-miR-126-3p hsa-miR-130b-5p hsa-miR-23a-3p hsa-miR-126-5p hsa-miR-7-5p hsa-miR-100-5p hsa-miR-31-5p hsa-miR-877-3p

microRNA set: GO0008064 regulation of actin polymerization or depolymerization
